Disease: Autosomal dominant non-syndromic genetic deafness
Species: Homo sapiens
Database: Orphanet rare diseases and associated genes
Identifier: ORPHA:90635
Parent terms: is a Rare non-syndromic genetic deafness

Associated genes (51):
- ABCC1 (ATP binding cassette subfamily C member 1 (ABCC1 blood group)): disease-causing germline mutation(s), PMID:31273342
- ACTG1 (actin gamma 1): disease-causing germline mutation(s), PMID:20301607 PMID:24148127
- ATP11A (ATPase phospholipid transporting 11A): disease-causing germline mutation(s), PMID:35278131
- CCDC50 (coiled-coil domain containing 50): disease-causing germline mutation(s), PMID:20301607 PMID:24148127
- CD164 (CD164 molecule): disease-causing germline mutation(s), PMID:26197441
- CEACAM16 (CEA cell adhesion molecule 16, tectorial membrane component): disease-causing germline mutation(s), PMID:21368133
- CENPP (centromere protein P): disease-causing germline mutation(s), PMID:36071244
- COCH (cochlin): disease-causing germline mutation(s), PMID:20301607 PMID:24148127
- COL11A1 (collagen type XI alpha 1 chain): disease-causing germline mutation(s), PMID:30245514 PMID:33605226
- COL11A2 (collagen type XI alpha 2 chain): disease-causing germline mutation(s), PMID:20301607 PMID:24148127
- CRYM (crystallin mu): disease-causing germline mutation(s), PMID:24148127
- DIABLO (diablo IAP-binding mitochondrial protein): disease-causing germline mutation(s), PMID:21722859 PMID:24148127
- DIAPH3 (diaphanous related formin 3): disease-causing germline mutation(s), PMID:20624953
- DMXL2 (Dmx like 2): disease-causing germline mutation(s), PMID:27657680
- ESPN (espin): disease-causing germline mutation(s), PMID:15930085
- EYA4 (EYA transcriptional coactivator and phosphatase 4): disease-causing germline mutation(s), PMID:20301607 PMID:24148127
- GJB2 (gap junction protein beta 2): disease-causing germline mutation(s), PMID:20301607 PMID:24148127
- GJB3 (gap junction protein beta 3): disease-causing germline mutation(s), PMID:20301607 PMID:24148127
- GJB6 (gap junction protein beta 6): disease-causing germline mutation(s), PMID:20301607 PMID:24148127
- GRHL2 (grainyhead like transcription factor 2): disease-causing germline mutation(s), PMID:20301607 PMID:24148127
- GSDME (gasdermin E): disease-causing germline mutation(s), PMID:20301607 PMID:24148127
- HOMER2 (homer scaffold protein 2): disease-causing germline mutation(s), PMID:25816005
- KCNQ4 (potassium voltage-gated channel subfamily Q member 4): disease-causing germline mutation(s), PMID:20301607 PMID:24148127
- KITLG (KIT ligand): disease-causing germline mutation(s), PMID:26522471
- MAP1B (microtubule associated protein 1B): disease-causing germline mutation(s), PMID:33268592
- MCM2 (minichromosome maintenance complex component 2): disease-causing germline mutation(s), PMID:26196677
- MIR96 (microRNA 96): disease-causing germline mutation(s), PMID:20301607 PMID:24148127
- MYH14 (myosin heavy chain 14): disease-causing germline mutation(s), PMID:20301607 PMID:24148127
- MYH9 (myosin heavy chain 9): disease-causing germline mutation(s), PMID:20301607 PMID:24148127
- MYO1A (myosin IA): candidate gene tested, (not yet assessed)
- MYO1C (myosin IC): disease-causing germline mutation(s), PMID:19027848 PMID:24148127
- MYO6 (myosin VI): disease-causing germline mutation(s), PMID:20301607 PMID:24148127
- MYO7A (myosin VIIA): disease-causing germline mutation(s), PMID:20301607 PMID:24148127
- OSBPL2 (oxysterol binding protein like 2): disease-causing germline mutation(s), PMID:25077649
- P2RX2 (purinergic receptor P2X 2): disease-causing germline mutation(s), PMID:23345450 PMID:20301607
- PDE1C (phosphodiesterase 1C): disease-causing germline mutation(s), PMID:29860631
- PLS1 (plastin 1): disease-causing germline mutation(s), PMID:31397523 PMID:30872814
- POU4F3 (POU class 4 homeobox 3): disease-causing germline mutation(s), PMID:20301607 PMID:24148127
- PTPRQ (protein tyrosine phosphatase receptor type Q): disease-causing germline mutation(s), PMID:29309402
- SIX1 (SIX homeobox 1): disease-causing germline mutation(s), PMID:20301607
- SLC17A8 (solute carrier family 17 member 8): disease-causing germline mutation(s), PMID:20301607
- SLC44A4 (solute carrier family 44 member 4): disease-causing germline mutation(s), PMID:28013291
- SSBP1 (single stranded DNA binding protein 1): major susceptibility factor, PMID:29182774
- TBC1D24 (TBC1 domain family member 24): disease-causing germline mutation(s), PMID:24729547 PMID:24729539
- TECTA (tectorin alpha): disease-causing germline mutation(s), PMID:20301607 PMID:24148127
- TJP2 (tight junction protein 2): disease-causing germline mutation(s), PMID:20301607 PMID:24148127
- TMC1 (transmembrane channel like 1): disease-causing germline mutation(s), PMID:20301607 PMID:24148127
- TNC (tenascin C): disease-causing germline mutation(s), PMID:23936043
- TRRAP (transformation/transcription domain associated protein): disease-causing germline mutation(s), PMID:31231791
- USP48 (ubiquitin specific peptidase 48): disease-causing germline mutation(s), PMID:34059922
- WFS1 (wolframin ER transmembrane glycoprotein): disease-causing germline mutation(s), PMID:20301607 PMID:24148127
